Disease: Thyroid Nodule
Species: Homo sapiens
Database: DisGeNET, all sources
UMLS: C0040137
Class: Neoplastic Process

Score 0.1 to 0.3 (13):
DICER1, PTEN, APC, BRAF, CALCA, F9, TAS2R38, PTCH1, RET, TG, TSHR, CCDC6, TRPM3

Score below 0.1, mostly text-mined (137):
ACR, LGALS3, TPO, IGF1, KRAS, SLC5A5, SMUG1, NRAS, PPARG, HT, ECM1, TERT, TGFB1, NCOA4, HMGA2, LOC110806263, ALB, ALPI, ALPP, CD47, FOLH1, HRAS, IAPP, MMP2, NTRK1,
PTGS2, TFF3, NKX2-1, PAX8, GDF15, CXCR6, CD274, TMPRSS4, MAGT1, SLCO6A1, GSTK1, ORI6, ADCY6, ADRA1A, ADRA2B, GRK2, ALK, ANGPT2, BIRC5, APP, AR, ARRB2, CCND1, BMP1, BRS3,
TNFRSF8, TNFSF8, CEACAM5, CHGA, CLU, CYP1A1, DPP4, EDNRA, EGFR, EIF1AX, ERBB2, ETS1, ETV6, FAP, FOXE1, GATA3, GDF1, GFRA1, GH1, GHR, GNB3, SFN, GPR42, GSTM1, GSTP1,
GSTT1, HMGA1, HSD11B2, IGFBP3, IL6, IL6R, ITGA6, KCNJ6, KIT, KRT19, LEP, MT1A, MT-CO2, NCAM1, SLC26A4, PPP3R1, PTH, PTN, PTPN11, RNH1, SHBG, HLTF, SST, SSTR2, SSTR4,
STRN, TFPI, TP53, TPM3, TTF1, UROD, VEGFA, XRCC1, FOSL1, LPAR2, GSTO1, PPP1R13L, RASSF1, QPRT, FLVCR1, SHC3, ACKR3, KIDINS220, AZIN2, NIBAN1, GSC, GADL1, MIRLET7G, MIR145, MIR183,
MIR197, MIR199A1, MIR199A2, MIR21, MIR221, MIR95, MIR196B, MIR485, MIR146B, MIR4306, DLG1-AS1, MTCO2P12
